Organism: Mus musculus
Source: Gene Ontology annotations
Aspect: biological process
Evidence codes: IBA biological aspect of ancestor; IDA direct assay; IEA electronic annotation; IGI genetic interaction; IMP mutant phenotype; ISO sequence orthology; ISS sequence or structural similarity

Genes annotated directly (8):
- Cav1 (caveolin 1, caveolae protein): acts upstream of or within, IDA (occurs in lung) PMID:11884617; IMP (occurs in blood vessel endothelial cell; occurs in blood vessel) PMID:12759260 | involved in, IGI with UniProtKB:Q03135 (occurs in lung endothelial cell) PMID:25006397; IEA; IBA; ISO
- Cav2 (caveolin 2): involved in, IEA; IBA; ISO; ISS PMID:12633858
- Cav3 (caveolin 3): acts upstream of or within, IMP (occurs in cardiac muscle cell; occurs in heart) PMID:18054955; ISO | involved in, IEA; IBA
- Col6a1 (collagen, type VI, alpha 1): acts upstream of or within, IMP PMID:19114551
- Flot1 (flotillin 1): involved in, IEA; ISO
- Ilk (integrin linked kinase): involved in, IMP PMID:20951348
- Iqgap1 (IQ motif containing GTPase activating protein 1): involved in, IMP PMID:20951348
- Pacsin2 (protein kinase C and casein kinase substrate in neurons 2): involved in, IEA; ISS; ISO

Shown not to apply (1):
- Emp2 (epithelial membrane protein 2): involved in, IDA PMID:14978215

GO term: caveola assembly
The aggregation, arrangement and bonding together of a set of components to form a caveola. A caveola is a plasma membrane raft that forms a small pit, depression, or invagination that communicates with the outside of a cell and extends inward, indenting the cytoplasm and the cell membrane.
Identifier: GO:0070836
Synonyms: caveola formation
Parent terms: is a plasma membrane raft assembly
